microRNA set: microtubule organizing center localization (GO:0061842)
Species: Mus musculus
Database: miEAA, GO Annotations indirect mature

microRNAs (2):
mmu-miR-883a-5p, mmu-miR-22-3p
